Organism: Xenopus tropicalis
Source: Alliance of Genome Resources disease annotations
Evidence codes: IEA electronic annotation

Associated genes (1):
- abcb11.2 (ATP binding cassette subfamily B member 11, gene 2): implicated via orthology, IEA based on ABCB11 (Hsa)

Disease: benign recurrent intrahepatic cholestasis 2
A benign recurrent intrahepatic cholestasis characterized by autosomal recessive inheritance that has material basis in mutation in the ABCB11 gene on chromosome 2q31.
Identifier: DOID:0070232
Synonyms: benign recurrent intrahepatic cholestasis 2 (BRIC2); benign recurrent intrahepatic cholestasis type 2; BRIC2; BRIC type 2
Parent terms: is a autosomal recessive disease; is a benign recurrent intrahepatic cholestasis
